Organism: Homo sapiens
Source: Harmonizome dataset Pathway Commons Protein-Protein Interactions
Set type: interacting protein
Association: protein-protein associations from low-throughput or high-throughput protein-protein interaction data
Measurement: association by data aggregation

Genes (19):
- LRP1 (LDL receptor related protein 1)
- MAX (MYC associated transcriptional regulator X)
- LRP6 (LDL receptor related protein 6)
- UBC (ubiquitin C)
- NID1 (nidogen 1)
- LRP5 (LDL receptor related protein 5)
- MYC (MYC proto-oncogene, bHLH transcription factor)
- FURIN (furin, paired basic amino acid cleaving enzyme)
- CD44 (CD44 molecule (IN blood group))
- CDH3 (cadherin 3)
- TAF1 (TATA-box binding protein associated factor 1)
- LRP4 (LDL receptor related protein 4)
- LRP1B (LDL receptor related protein 1B)
- CDH1 (cadherin 1)
- NECTIN1 (nectin cell adhesion molecule 1)
- PROC (protein C, inactivator of coagulation factors Va and VIIIa)
- LRP2 (LDL receptor related protein 2)
- HSPG2 (heparan sulfate proteoglycan 2)
- LRP3 (LDL receptor related protein 3)

Gene list: MMP15
matrix metallopeptidase 15 (membrane-inserted). Proteins of the matrix metalloproteinase (MMP) family are involved in the breakdown of extracellular matrix in normal physiological processes, such as embryonic development, reproduction, and tissue remodeling, as well as in disease processes, such as arthritis and metastasis. Most MMP's are secreted as inactive proproteins which are activated when cleaved by extracellular proteinases. However, the protein encoded by this gene is a member of the membrane-type MMP (MT-MMP) subfamily; each member of this subfamily contains a potential transmembrane domain suggesting that these proteins are expressed at the cell surface rather than secreted. [provided by RefSeq, Jul 2008] (NCBI Entrez Gene Database, 4324)
Link: http://www.ncbi.nlm.nih.gov/gene/4324
